Organism: Mus musculus
Source: miEAA, miRWalk GO mature

microRNAs (64):
mmu-let-7b-5p, mmu-let-7d-5p, mmu-miR-101a-3p, mmu-miR-106a-5p, mmu-miR-122-5p, mmu-miR-124-3p, mmu-miR-128-3p, mmu-miR-132-3p, mmu-miR-133a-3p, mmu-miR-134-5p, mmu-miR-136-5p, mmu-miR-141-3p, mmu-miR-149-5p, mmu-miR-150-5p, mmu-miR-155-5p, mmu-miR-15a-5p, mmu-miR-16-5p, mmu-miR-17-5p, mmu-miR-181a-5p, mmu-miR-184-3p, mmu-miR-18a-5p, mmu-miR-190a-5p, mmu-miR-19b-3p, mmu-miR-1a-3p, mmu-miR-200a-3p,
mmu-miR-200b-3p, mmu-miR-200c-3p, mmu-miR-205-5p, mmu-miR-206-3p, mmu-miR-20a-5p, mmu-miR-20b-5p, mmu-miR-214-3p, mmu-miR-216a-5p, mmu-miR-217-5p, mmu-miR-219a-5p, mmu-miR-21a-5p, mmu-miR-223-3p, mmu-miR-23a-3p, mmu-miR-24-3p, mmu-miR-26a-5p, mmu-miR-27b-3p, mmu-miR-297a-5p, mmu-miR-301b-3p, mmu-miR-30a-5p, mmu-miR-30d-5p, mmu-miR-30e-5p, mmu-miR-324-3p, mmu-miR-340-5p, mmu-miR-34a-5p, mmu-miR-34b-5p,
mmu-miR-362-5p, mmu-miR-381-3p, mmu-miR-425-5p, mmu-miR-429-3p, mmu-miR-455-3p, mmu-miR-486a-5p, mmu-miR-495-3p, mmu-miR-541-5p, mmu-miR-709, mmu-miR-758-3p, mmu-miR-7b-5p, mmu-miR-9-5p, mmu-miR-92a-3p, mmu-miR-93-5p

microRNA set: GO0007399 nervous system development
